Organism: Homo sapiens
Source: Harmonizome dataset NURSA Protein-Protein Interactions
Set type: interacting protein
Association: protein-protein associations by co-occurrence of proteins in complexes recovered using IP-MS
Measurement: protein complex by immuno-precipitation followed by mass spectrometry

Genes (5):
- VCP (valosin containing protein)
- ACTR1A (actin related protein 1A)
- RPRD1A (regulation of nuclear pre-mRNA domain containing 1A)
- CDC23 (cell division cycle 23)
- CDC42BPA (CDC42 binding protein kinase alpha)

Set: STAP2
signal transducing adaptor family member 2. This gene encodes the substrate of breast tumor kinase, an Src-type non-receptor tyrosine kinase. The encoded protein possesses domains and several tyrosine phosphorylation sites characteristic of adaptor proteins that mediate the interactions linking proteins involved in signal transduction pathways. Alternative splicing results in multiple transcript variants. [provided by RefSeq, Jul 2008] (NCBI Entrez Gene Database, 55620)
Link: http://www.ncbi.nlm.nih.gov/gene/55620
